Transcription factor: MAZ (MYC associated zinc finger protein)
Species: Homo sapiens
Database: ChEA3 tissue library, upper GI
Content: genes co-expressed with the factor in samples of this tissue

Co-expressed genes (300):
KCNJ4, ZBTB45P2, MAFA, HCG4P7, E2F4, AL589743.1, FBXL19, FKBP4, PHB1P9, SH3BP1, MYLK2, CSAG3, GTF2IP14, RP4-669L17.8, ALG1L9P, RP11-496I2.5, RIOX1, NDUFV2P1, COCH, PRDX1P1, TUBA1C, LA16C-60H5.7, RP11-27I1.4, POLDIP2, RAB1B,
PCBP2, HCAR3, CSAG1, RP11-752G15.4, IFNWP19, FAM91A1, RP11-274B21.2, RP11-435F17.3, CPSF1P1, MTHFD1P1, AC093724.2, ULBP2, OPLAH, NBEAP3, CKS1BP3, IL9RP3, GAPDHS, ZBTB32, BAHD1, CTC-471F3.5, AC068279.3, CYP4F23P, FAM91A3P, LY6K, TMEM61,
CYP27B1, KRT8P46, HNRNPA1P35, SELENON, RP11-79P5.3, ACTG1P10, RBAK-RBAKDN, RP11-77K12.5, CICP16, ACTG1P3, ULK4P2, LRRC37A6P, TP53TG3D, IGHE, CEL, DUXAP8, KIAA0040, RP11-83J16.3, NLRP3P1, AC243587.1, HMGN2P5, DUXAP9, ZBTB45P1, SPDYE2B, SUV39H1,
RHOBTB2, RP11-723O4.3, CDRT15P1, TUBA3D, SPDYE2, CTB-75G16.1, HNRNPA1P7, TTC36, SKOR1, HCAR2, RNF2P1, RP11-346M5.1, ASS1P1, UGT1A6, C1QTNF3-AMACR, KRT18P7, SPTLC1P1, OS9, ANKRD18EP, FDPSP7, TBC1D3B, BMS1P3, LRRC37A15P, TRIM17, GALNT2,
SLCO4A1, RP11-10K17.3, RP11-262H14.11, RP11-343C2.9, NT5C1B, RP11-508N22.9, RP11-73B2.6, ZNF410, RP3-465N24.5, AC130709.1, VWFP1, PDPK2P, CYP19A1, AC027682.1, CDRT15, RP11-50E11.2, LDHAL6B, HPD, HNRNPUP1, RP11-495P10.10, NBPF7P, BEND3P3, PVALEF, PPP1R9B, SPDYE18,
CYP4F2, AC012501.3, AC010547.9, RP11-274B21.13, RP11-192N10.2, CATSPERZ, CD101, RP11-211N8.3, CTD-2575K13.6, BMS1, RP11-55J15.2, CTD-2331H12.5, PCED1B, EIF4BP2, ZNF705EP, UBE2L4, ADORA1, XXBAC-BPG181B23.6, KRT3, NUTM2A, PRSS51, MYADML2, MAL2, RP5-1065J22.4, RPL23AP1,
HMGN2P36, RP11-740N7.4, TSSK1B, TUBB8B, KCNK4, TSSK2, AC093616.4, RP11-392E22.5, BMS1P7, XXBAC-BPG32J3.20, TUBA3E, MED28P7, AGAP13P, AL450992.6, KRT8P47, PCBP2P1, UBE2L2, FAM90A12, OR2C3, TPBGL, IFITM4P, RP11-690I21.3, SAA2-SAA4, NUP210P3, API5,
RP11-404P21.9, AP002884.2, AC010642.2, ENPP7P4, CTD-2583A14.9, CDK3, CICP4, FAM25BP, CYP4F25P, RP11-69H7.2, RP11-104G3.2, CH17-478G19.2, CTD-2547E10.6, AC018804.6, RPL29P23, WHR1B, RP11-885B4.2, RAB40AL, RP11-84A14.6, SAA1, RP11-702H23.2, AC007389.1, RP11-403P17.5, RP3-511B24.5, RP11-15B24.3,
FAM25C, RP11-141C7.5, PPP1R2P1, RP11-106M3.2, SAA4, RP11-23J9.6, KRT18P60, AC003958.1, KRT41P, AC007272.3, SIGLEC22P, HMGN2P27, RP11-402G3.5, YTHDF3, CACNA1S, RNF126P1, GCSHP3, AQP2, CTD-2285G11.1, GPR79P, OR6E1P, PDZK1P1, NBPF5P, KRTAP5-2, TRBV27,
AC096579.13, ANTXRL, PARP4P3, HSD3BP5, RBBP4P2, RP11-303G3.6, RP11-369J21.13, HCG22, CLDN34, AC055876.1, RP11-58C22.1, SNX18P26, ACOT6, RP11-618P13.1, OR1H1P, AP005242.1, RP11-468E2.1, TRGV2, RP11-403I13.9, GS1-259H13.13, ANKRD20A17P, OR5BK1P, GRIFIN, IGKJ2, CALML3,
OR8T1P, RP11-403F21.4, IGKJ1, CSPG4P13, CYP2G1P, HHATL, OR7E28P, RP11-96A1.4, CTC-250P20.2, CTD-2313N18.7, AC144568.4, RP5-1173I20.1, UBE2Q2P11, PGBD4P3, AC114737.3, DPPA2P4, REG3G, RP11-645C24.4, MYBPC1, ADAM21, AC131097.4, RP11-231I13.2, RP11-119F19.4, MT1DP, CYP4A26P,
FAM25G, RP11-403I13.4, DDIT4L, ANTXRLP1, RP11-1036E20.7, DEFB109B, FAM187B2P, RP11-506K19.1, MRPS6P2, TMSB4XP6, RP11-100G15.12, ST3GAL1P1, IMPA1P1, RP11-236F9.2, AC073464.7, NRN1L, IGHGP, TTN, C5orf67, AC092573.2, AKR1C8, LDC1P, SPATA20P1, GS1-21A4.2, SIGLEC6
